# Oxidoreductase iModulon

Organism: Escherichia coli K-12 MG1655
Source: iModulonDB, dataset modulome
Method: independent component analysis of an RNA expression compendium
Expression variance explained: 0.13%

Member genes:
- ynfF (b1588): putative selenate reductase YnfF [Energy production and conversion]
- ynfG (b1589): putative oxidoreductase YnfG [Energy production and conversion]
- ydhU (b1670): putative cytochrome YdhU [Energy production and conversion]
- ydhX (b1671): putative 4Fe-4S ferredoxin-type protein [Energy production and conversion]
- ydhW (b1672): protein YdhW
- ydhV (b1673): putative oxidoreductase [Energy production and conversion]
- ydhY (b1674): putative 4Fe-4S ferredoxin-type protein [Energy production and conversion]
- feoB (b3409): Fe(2(+)) transporter FeoB [Inorganic ion transport and metabolism]

Function: Putative oxidoreductase components
Category: Redox Stress
